Organism: Schizosaccharomyces pombe
Source: PomBase single-locus phenotype annotations

Genes whose perturbation gives this phenotype (3):
- clr3 (class 2 histone deacetylase Clr3): clr3delta (deletion, Chromatin immunoprecipitation experiment) PMID:39096900
- snf5 (SWI/SNF complex subunit Snf5): snf5-CDx2 (fusion_or_chimera, Not assayed or wild type, Chromatin immunoprecipitation experiment) PMID:39096900
- snf59 (SWI/SNF complex subunit Snf59): snf59-CDx2 (fusion_or_chimera, Not assayed or wild type, Chromatin immunoprecipitation experiment) PMID:39096900

Phenotype: increased histone exchange at silent mating-type cassette during vegetative growth
A cellular process phenotype observed in the vegetative growth phase of the life cycle in which histone exchange occurs to a higher extent than normal at the silent mating-type cassette. Histone exchange is the replacement, within chromatin, of resident histones or histone subunits with alternative, sometimes variant, histones or subunits.
Identifier: FYPO:0008416
Parent terms: is a abnormal histone exchange
